# CORTISONE ACETATE

Organism: Homo sapiens
Source: DSigDB
Evidence: approved drug, PubChem bioassay activity

Targets (2):
- AR (androgen receptor): Ratio Potency (uM) 0.0253315 uM
- NR3C1 (nuclear receptor subfamily 3 group C member 1): IC50 3.911 uM
